Relations of Homo sapiens TYW1B in curated interaction databases, through Pathway Commons

TYW1B interacts with ARL15 (IntAct/BioGRID) [PMID 28514442, 33961781]; B3GAT1 (BioGRID) [PMID 34079125]; CD3D (BioGRID) [PMID 33961781]; CDKAL1 (IntAct/BioGRID) [PMID 28514442]; EDNRB (IntAct/BioGRID) [PMID 28514442]; ENTPD4 (IntAct/BioGRID) [PMID 28514442, 33961781]; HEATR3 (BioGRID) [PMID 33961781]; HFE (BioGRID) [PMID 33961781]; IQCF1 (BioGRID) [PMID 26186194]; KCNE3 (BioGRID) [PMID 33961781]; KLRC4 (BioGRID) [PMID 33961781]; POMK (IntAct/BioGRID) [PMID 26186194, 28514442]; PTGER3 (IntAct/BioGRID) [PMID 26186194, 28514442, 33961781]; RAB7A (BioGRID) [PMID 34432599]; RANBP6 (IntAct/BioGRID) [PMID 28514442, 33961781]; SLC18A1 (IntAct/BioGRID) [PMID 28514442]; SPACA1 (IntAct/BioGRID) [PMID 26186194, 28514442, 33961781]; TAS2R19 (IntAct/BioGRID) [PMID 32296183]; TCIRG1 (BioGRID) [PMID 33961781]; TEX264 (IntAct/BioGRID) [PMID 26186194, 28514442]; TMPRSS11B (BioGRID) [PMID 34709727].